basic amino acid transmembrane transporter activity
Dictyostelium discoideum, Gene Ontology annotations

Enables the transfer of basic amino acids from one side of a membrane to the other. Basic amino acids have side chains with a positive charge at pH 7.3.

Identifier: GO:0015174
Synonyms: basic amino acid permease activity
Parent terms: is a amino acid transmembrane transporter activity
Aspect: molecular function
Evidence codes: IBA biological aspect of ancestor

Genes annotated directly (3):
- DDB_G0276259 (hypothetical protein): enables, IBA
- DDB_G0275297 (hypothetical protein): enables, IBA
- DDB_G0291107 (hypothetical protein): enables, IBA
